# homeostasis of number of cells (GO:0048872)

Organism: Danio rerio
Source: FishEnrichr library GO Biological Process 2018
Set type: genes annotated to a Gene Ontology biological process

Genes (11):
- dnmt3bb
- kitlgb (kit ligand b)
- piezo1 (piezo type mechanosensitive ion channel component 1 (Er blood group))
- polr3k (polymerase (RNA) III (DNA directed) polypeptide K)
- tp53 (tumor protein p53)
- ube2ib (ubiquitin-conjugating enzyme E2Ib)
- tfec (transcription factor EC)
- crcp (CGRP receptor component)
- sae1 (SUMO1 activating enzyme subunit 1)
- polr3h (polymerase (RNA) III (DNA directed) polypeptide H)
- ubap2l (ubiquitin associated protein 2-like)
